# histone H3-K4 methylation (GO:0051568)

Organism: Caenorhabditis elegans
Source: WormEnrichr library GO Biological Process 2018
Set type: genes annotated to a Gene Ontology biological process

Genes (10):
dpy-30, swd-2.1, swd-2.2, set-16, R05G6.5, wdr-5.1, rbbp-5, set-30, set-2, ash-2
